Set: Meconium aspiration syndrome
Species: Homo sapiens
Database: Enrichr library Rare Diseases AutoRIF ARCHS4 Predictions
Set type: genes associated with a disease
Resource: https://amp.pharm.mssm.edu/geneshot/

Genes (200):
ABCD1, ABCG8, ACSL1, ACSM5, ADH1A, ADH1C, ADH6, AFM, AGXT, ALB, ALDH4A1, AMBP, AMPD3, ANG, ANGPTL3, ANPEP, APOA5, APOC1, APOC2, APOC3, APOC4-APOC2, APOH, AQP9, ARAP1, ARG1,
ARHGEF10L, ARHGEF11, ASGR2, BCL3, C1QA, C1QB, C1QC, C1RL, C1S, C2, C3, C3AR1, C3P1, C4A, C4B, C4BPA, C6, C8A, C8B, C9, CASP5, CCL15-CCL14, CCR5, CCRL2, CD163,
CD68, CEBPB, CFB, CFHR5, CHMP4B, CPB2, CREG1, CSF1R, CTSA, CTSH, CTSZ, CXCL16, CYP27A1, CYP2C8, CYP2C9, CYP2D6, CYP2E1, CYP4A11, DHX58, DPYS, EHD1, EMILIN2, EPHX1, F11, F2,
F9, FCGRT, FGA, FGB, FGG, FGL1, FLVCR2, FMO5, FTCD, FURIN, G6PC1, GAA, GJB1, GK, GLYCTK, GPR84, GRAMD1A, GRINA, GRN, H6PD, HAO1, HCK, HGD, HGFAC, HNF4A,
HNMT, HPN, HPR, HPX, HSD17B6, ICAM1, IFNGR2, IL13RA1, IL1RN, IRAK2, ITIH1, ITIH3, ITIH4, KNG1, LAMP1, LAP3, LILRB2, LILRB4, LILRB5, LITAF, LRG1, MAN2B1, MAPKAPK2, MAT1A, MBL2,
MGAT1, MMP19, MST1, MTND4P20, NFKB2, NINJ1, NPL, NR1H4, NR1I2, NUCB1, OGFR, ORM1, ORM2, OSCAR, OTC, PAH, PCK2, PFKFB3, PILRA, PLAUR, PLG, POR, PROC, PRODH2, PSAP,
RAB20, RNF19B, RP5-966M1.6, RXRA, SAA4, SBNO2, SDS, SEC16B, SELENOP, SEPHS2, SERPINA1, SERPINA4, SERPINC1, SERPIND1, SERPINF2, SIGLEC1, SIRPA, SLC15A3, SLC22A1, SLC22A7, SLC2A2, SLC38A3, SLCO2B1, SOCS3, SOD2,
SPHK1, SPSB1, SQOR, SRC, STAB1, TDO2, TF, TICAM1, TMBIM1, TMEM127, TMEM176A, TNFAIP2, TNFRSF1B, TNIP1, TOM1, TRIM25, TYMP, UGT1A4, UGT2B10, UGT2B7, UNC93B1, VNN1, VTN, XXBAC-BPG116M5.17, ZC3H12A
